# OLOMOUCINE

Organism: Homo sapiens
Source: DGIdb

Targets (4):
- CDK2 (cyclin dependent kinase 2): DTC
- CYP2D6 (cytochrome P450 family 2 subfamily D member 6 (gene/pseudogene)): DTC
- CDK5 (cyclin dependent kinase 5): DTC
- CYP1A2 (cytochrome P450 family 1 subfamily A member 2): DTC
